Organism: Bos taurus
Source: Gene Ontology annotations
Aspect: biological process
Evidence codes: IEA electronic annotation

Genes annotated directly (1):
- CTNNBIP1 (catenin beta interacting protein 1): involved in, IEA

GO term: regulation of vascular permeability involved in acute inflammatory response
Any process that modulates the extent to which blood vessels can be pervaded by fluid contributing to an acute inflammatory response.
Identifier: GO:0002528
Parent terms: is a regulation of vascular permeability; part of acute inflammatory response
